Disease: gastroesophageal adenocarcinoma
Species: Mus musculus
Database: Alliance of Genome Resources disease annotations
Description: A gastroesophageal cancer that has material basis in abnormally proliferating cells, derives from epithelial cells, which originate in glandular tissue.
Identifier: DOID:0080375
Synonyms: gastric and esophageal adenocarcinoma; gastro-esophageal adenocarcinoma
Parent terms: is a gastroesophageal cancer; is a adenocarcinoma
Evidence codes: IEA electronic annotation

Associated genes (1):
- Mir222 (microRNA 222): marker via orthology, IEA based on MIR222 (Hsa)
